GO term: endoplasmic reticulum unfolded protein response
Species: Schizosaccharomyces pombe
Database: Gene Ontology annotations
Description: The series of molecular signals generated as a consequence of the presence of unfolded proteins in the endoplasmic reticulum (ER) or other ER-related stress; results in changes in the regulation of transcription and translation.
Identifier: GO:0030968
Synonyms: ER unfolded protein response; erUPR
Parent terms: is a response to endoplasmic reticulum stress; is a intracellular signal transduction; part of cellular response to unfolded protein
Child terms with annotated genes: IRE1-mediated unfolded protein response (2)
Aspect: biological process
Evidence codes: IBA biological aspect of ancestor; IEA electronic annotation; IMP mutant phenotype; ISO sequence orthology

Genes annotated directly (9):
- dcr2 (phosphoprotein phosphatase): involved in, ISO
- dom34 (translation release factor eRF1 family protein): involved in, IMP PMID:28945192
- erm1 (metallopeptidase 1): involved in, ISO
- hbs1 (translation release factor complex GTPase subunit): involved in, IMP PMID:28945192
- ire1 (serine/threonine protein kinase Ppk4): involved in, IEA
- ptc2 (serine/threonine protein phosphatase PP2C catalytic subunit Ptc2): involved in, ISO
- ski2 (Ski complex RNA helicase Ski2): involved in, IMP PMID:28945192
- ski7 (ski complex-interacting GTPase): involved in, IMP PMID:28945192
- yos9 (putative misfolded glycoprotein sensor Yos9): involved in, IEA; ISO; IBA

Genes annotated directly: involved in, IBA (7):
bip1, bxi1, der1, ero11, ero12, otu1, SPOM_SPAC1687.17C
